Synaptic term: trans-synaptic signaling by trans-synaptic complex
Species: Homo sapiens
Database: SynGO expert annotations, shown on human orthologs
Identifier: GO:0099545
Parent terms: under trans-synaptic signaling
Child terms with annotated genes: retrograde trans-synaptic signaling by trans-synaptic protein complex (4); trans-synaptic signaling by trans-synaptic complex, modulating synaptic transmission (2)

Genes annotated directly (3):
- PTPRD (protein tyrosine phosphatase receptor type D): (Cultured neurons, Non-neuronal tissue, Over-expression, Confocal, IP + WB/MSMS) PMID 21926414
- IL1RAP (interleukin 1 receptor accessory protein): (Cultured neurons, Over-expression, Confocal) PMID 22357843; (Non-neuronal tissue, Over-expression, Confocal) PMID 22357843
- IL1RAPL1 (interleukin 1 receptor accessory protein like 1): (Cultured neurons, Non-neuronal tissue, Over-expression, Confocal) PMID 21926414; (Cultured neurons, Non-neuronal tissue, Over-expression, Confocal, IP + WB/MSMS) PMID 21926414

Further genes annotated to more specific terms (6):
CADM1, DAG1, EFNB3, FARP1, NPTN, TENM2
